wybutosine biosynthetic process
Arabidopsis thaliana, Gene Ontology annotations

The chemical reactions and pathways resulting in the formation of wybutosine, 3H-imidazo[1,2-alpha]purine-7-butanoic acid, 4,9-dihydro- alpha-[(methoxycarbonyl)amino]- 4,6-dimethyl-9-oxo- 3-beta-D-ribofuranosyl methyl ester, a modified nucleoside found in some tRNA molecules.

Identifier: GO:0031591
Synonyms: yW biosynthesis; yW biosynthetic process
Parent terms: is a tRNA modification; is a glycosyl compound biosynthetic process
Aspect: biological process
Evidence codes: IBA biological aspect of ancestor; ISS sequence or structural similarity

Genes annotated directly (2):
- AT1G75200 (flavodoxin family protein / radical SAM domain-containing protein): involved in, IBA
- AT4G04670 (Met-10+ like family protein / kelch repeat-containing protein): acts upstream of or within, ISS PMID:16642040 | involved in, IBA
